Organism: Homo sapiens
Source: CellMarker 2.0
Tissue: Peripheral blood
Condition: Melanoma

Marker genes (4):
- MITF (melanocyte inducing transcription factor): single-cell sequencing (PMID 29230012)
- MLANA (melan-A): experiment (PMID 31801909); single-cell sequencing (PMID 29230012)
- PMEL (premelanosome protein): single-cell sequencing (PMID 29230012)
- TYR (tyrosinase): single-cell sequencing (PMID 29230012)

Cell type: Cancer cell, Peripheral blood, Melanoma
Cell Ontology: CL:0001064
Papers: Estimation of immune cell content in tumour tissue using single-cell RNA-seq data. Nature communications 2017 (PMID 29230012) | Discovery of specialized NK cell populations infiltrating human melanoma metastases. JCI insight 2019 (PMID 31801909)
